Organism: Mus musculus
Source: Alliance of Genome Resources disease annotations
Evidence codes: IEA electronic annotation

Associated genes (8):
- Amhr2 (anti-Mullerian hormone type 2 receptor): marker via orthology, IEA based on AMHR2 (Hsa)
- Cdkn2a (cyclin dependent kinase inhibitor 2A): marker via orthology, IEA based on CDKN2A (Hsa)
- Cdkn2b (cyclin dependent kinase inhibitor 2B): marker via orthology, IEA based on CDKN2A (Hsa)
- Flt1 (FMS-like tyrosine kinase 1): marker via orthology, IEA based on FLT1 (Hsa)
- Kit (Kit proto-oncogene receptor tyrosine kinase): marker via orthology, IEA based on KIT (Hsa)
- Med12 (mediator complex subunit 12): implicated via orthology, IEA based on MED12 (Hsa)
- Tert (telomerase reverse transcriptase): marker via orthology, IEA based on TERT (Hsa)
- Xrn2 (5'-3' exoribonuclease 2): marker via orthology, IEA based on XRN2 (Hsa)

Disease: leiomyosarcoma
A smooth muscle cancer that can arise almost anywhere in the body, but is most common in the uterus, abdomen, or pelvis.
Identifier: DOID:1967
Synonyms: leiomyosarcomas
Parent terms: is a sarcoma; is a smooth muscle cancer
